methionine adenosyltransferase activity
Schizosaccharomyces pombe, Gene Ontology annotations

Catalysis of the reaction: ATP + L-methionine + H2O = phosphate + diphosphate + S-adenosyl-L-methionine.

Identifier: GO:0004478
Parent terms: is a transferase activity, transferring alkyl or aryl (other than methyl) groups
Aspect: molecular function
Evidence codes: IBA biological aspect of ancestor; IEA electronic annotation; IMP mutant phenotype

Genes annotated directly (1):
- sam1 (S-adenosylmethionine synthetase): enables, IMP PMID:10620770; IEA; IBA
